# GOBP_BASE_EXCISION_REPAIR

Organism: Mus musculus
Source: MSigDB 2026.2.Mm, GO biological process

base-excision repair

Members (48):
Apex1, Apex2, Cul4a, Dcaf1, Ddb1, Dna2, Ercc5, Ercc6, Fam168a, Fen1, Hmga1, Hmga2, Hmgb1, Huwe1, Lig1, Lig3, Lig4, Mpg, Mutyh, Neil1, Neil2, Neil3, Nthl1, Ogg1, Parp1,
Parp2, Pcna, Pnkp, Polb, Pold1, Pole, Polg, Poll, Polq, Rbx1, Rpa1, Rpa2, Rpa3, Rps3, Sirt6, Smug1, Tdg, Ung, Usp47, Wrn, Xpa, Xrcc1, Xrcc4

Exact source: GO:0006284
